Gene set: kinetochore assembly (GO:0051382)
Species: Caenorhabditis elegans
Database: WormEnrichr library GO Biological Process GeneRIF
Set type: genes linked to the term through PubMed papers that mention both

Genes (27):
- cyb-3 (G2/mitotic-specific cyclin-B3)
- dhc-1 (Dynein heavy chain, cytoplasmic)
- ego-1 (RNA-directed RNA polymerase)
- gsp-2 (Serine/threonine-protein phosphatase PP1-beta)
- hcp-3 (Histone H3-like centromeric protein hcp-3)
- hcp-4 (HoloCentric chromosome binding Protein)
- hcp-6 (Condensin-2 complex subunit hcp-6)
- klp-7 (Kinesin-like protein)
- knl-1 (Outer kinetochore KNL1 complex subunit knl-1)
- knl-2 (Kinetochore null protein 2)
- let-92 (Serine/threonine-protein phosphatase 2A catalytic subunit)
- lin-53 (putative histone-binding protein lin-53)
- lis-1 (Lissencephaly-1 homolog)
- mdf-1 (uncharacterized protein)
- mel-28 (Protein mel-28)
- ndc-80 (Kinetochore protein ndc-80)
- npp-20 (Protein SEC13 homolog)
- npp-5 (Nuclear pore complex protein 5)
- paa-1 (putative serine/threonine-protein phosphatase PP2A regulatory subunit)
- rsa-1 (Serine/threonine-protein phosphatase 2A regulatory subunit rsa-1)
- rsa-2 (Regulator of spindle assembly protein 2)
- ska-1 (SKA complex subunit 1)
- spdl-1 (Spindly-like protein spdl-1)
- tac-1 (Transforming acid coiled-coil-containing protein 1)
- top-2 (DNA topoisomerase 2 top-2)
- tpxl-1 (TPX2 domain-containing protein)
- zyg-9 (Zygote defective protein 9)
